Organism: Sus scrofa
Source: Gene Ontology annotations
Aspect: molecular function
Evidence codes: IBA biological aspect of ancestor; IEA electronic annotation

Genes annotated directly (3):
- IL12B (interleukin 12B): contributes to, IEA
- A0A8W4FF75: enables, IBA
- SOCS2: enables, IBA

Genes annotated directly: enables, IEA (41):
IFN-DELTA-9, IFN-DELTA-6, IFN-OMEGA-7, MYD88, IFN-ALPHA-9, A0A4X1W6J7, IFN-ALPHA-1, IFNA1, IL21, IFN-OMEGA-2, IFN-ALPHA-15, A0A8W4F7R3, IFN-ALPHA-17, IFNE, LOC100157354, IFN-DELTA-5, IFN-ALPHAOMEGA, IL15, IFN-OMEGA-6, IFN-ALPHA-13, IFN-DELTA-7, MIF, IL13, IFN-ALPHA-10, A0A5G2QHB7,
IFNB1, IL4, IFN-DELTA-4, IFN-OMEGA-5, P49879, IFN-DELTA-11, IFN-ALPHA-4, IFN-DELTA-2, LOC100737904, IFN-ALPHA-8, IFNK, LOC100155760, LOC100156936, IFN-DELTA-3, IFN-DELTA-8, IL17F

Further genes annotated to more specific terms (173):
A0A286ZQ00, A0A287BFR1, A0A4X1TMD3, A0A8W4F6C3, ADAM17, ADAM8, AMCF-II, AMH, BABAM2, BEX3, CADM4, CCDC88A, CCL1, CCL11, CCL14, CCL16, CCL17, CCL19, CCL2, CCL20, CCL21, CCL22, CCL24, CCL25, CCL26,
CCL27, CCL28, CCL3L1, CCL4, CCL5, CCL8, CCR2, CCRL2, CD40LG, CD70, CKLF, CLCF1, CNTF, CRLF1, CSF1, CSF2, CSF3, CX3CL1, CX3CR1, CXCL10, CXCL11, CXCL12, CXCL13, CXCL14, CXCL16,
CXCL2, CXCL8, CXCL9, DAB2IP, DEFB4A, EBI3, EDA, EFNA5, ENG, EPO, ERAP1, FASLG, FEM1B, FERMT2, GATA3, GH1, GPR15LG, GREM1, IFNG, IL11, IL12A, IL18, IL1A, IL1B, IL1RN,
IL2, IL20, IL23A, IL23R, IL27, IL29, IL34, IL5, IL6, IL6ST, IL7, IL9, IRAK4, ITGB3, JAK1, JAK2, JAK3, KITLG, LEFTY2, LIF, LIFR, LOC100516039, LOC100520680, LOC100524517, LOC100525396,
LOC102165807, LOC110255300, LOC110257049, LOC110257188, LOC110258578, LOC110258579, LOC110260932, LTA, LTB, MSMP, NARS1, NES, NTF3, OSM, OSMR, PDCL3, PGF, PIK3R1, PLCG1, PPBP, PRL, RASL11B, RHEX, RIPK1, RNF41,
S100A14, SH2B3, SHC1, SMAD2, SMAD6, SMAD7, SNX6, SPAG11, SPRED1, SPRED2, STAP1, SYK, TFF2, TGFB1, TGFB2, TGFB3, TGFBR1, TGFBR2, TGFBR3, TGFBR3L, TIMM50, TLR5, TLR9, TNF, TNFSF11,
TNFSF12, TNFSF13, TNFSF13B, TNFSF14, TNFSF15, TNFSF18, TNFSF4, TNFSF8, TNFSF9, TRAF1, TRAF2, TRAF3, TRAF4, TRAF5, TRAF6, TRIP6, TYK2, USP15, VEGFA, VEGFB, VEGFC, VEGFD, XCL1

GO term: cytokine receptor binding
Binding to a cytokine receptor.
Identifier: GO:0005126
Synonyms: hematopoietin/interferon-class (D200-domain) cytokine receptor binding
Parent terms: is a signaling receptor binding
Child terms with annotated genes: ciliary neurotrophic factor receptor binding (7); erythropoietin receptor binding (3); granulocyte macrophage colony-stimulating factor receptor binding (1); granulocyte colony-stimulating factor receptor binding (1); growth hormone receptor binding (5); type I interferon receptor binding (18); type II interferon receptor binding (1); interleukin-2 receptor binding (4); interleukin-3 receptor binding (1); interleukin-4 receptor binding (1); interleukin-5 receptor binding (1); interleukin-6 receptor binding (5); interleukin-7 receptor binding (1); interleukin-9 receptor binding (1); interleukin-11 receptor binding (1); interleukin-12 receptor binding (4); interleukin-13 receptor binding (1); leukemia inhibitory factor receptor binding (2); oncostatin-M receptor binding (1); prolactin receptor binding (1); interleukin-1 receptor binding (11); interleukin-1 receptor antagonist activity (1); macrophage colony-stimulating factor receptor binding (3); transforming growth factor beta receptor binding (18); neurotrophin receptor binding (5); vascular endothelial growth factor receptor binding (11); stem cell factor receptor binding (4); interleukin-15 receptor binding (1); interleukin-28 receptor binding (1); tumor necrosis factor receptor superfamily binding (29); chemokine receptor binding (54); interleukin-18 receptor binding (1); interleukin-20 receptor binding (1); interleukin-22 receptor binding (1); interleukin-23 receptor binding (2); interleukin-27 receptor binding (2)
